Set: Agranular insular area
Species: Mus musculus
Database: Enrichr library Allen Brain Atlas
Set type: genes expressed above or below the brain average in a brain structure
Resource: http://www.brain-map.org/

Up-regulated or higher (301):
Aasdhppt, Abl1, Abtb1, Acbd6, Aco1, Actn4, Actr2, Acvr1b, Adad1, Adam10, Adamts9, Adcy6, Adgrl2, Aga, Ager, Aggf1, Akirin1, Alg6, Alkbh8, Ankra2, Ankrd34a, Ap3s1, Apom, Arhgap19, Arhgap25,
Armc8, Asah1, Asb7, Atoh8, Atxn7l3b, B4galt6, Bcas2, Bcat2, Bmp8a, Bnip3, Bok, C10ORF90, C11ORF57, C19ORF60, C1ORF185, C4ORF26, C5ORF52, Cacna1b, Cask, Ccdc116, Ccdc25, Ccdc59, Ccdc86, Ccin, CCL21,
Cdh10, Cdyl2, Cetn2, Cfap68, Chac1, Chmp1a, Ciao2a, Clspn, Cnnm3, Cnot1, Cnot7, Col19a1, Col9a2, Cox19, Cpsf3, Crnkl1, Ctdp1, Ctnna2, Cwc25, Cyb5b, Cyld, Ahrr, D130043K22Rik, Dab2ip, Dact2,
Dedd, Dhx34, Diablo, Disc1, Dkk2, Dnajb8, Dnajc13, Dnmbp, Dolpp1, Dusp3, Dut, Dyrk1a, Eefsec, Egr4, Ehbp1, Eipr1, Ep300, Epn2, Etnk2, Evi2b, Exosc2, Fam120c, Fat1, Fat3, Fbf1,
Fbxl2, Fbxo42, Fcer2a, Fgfr1op2, Fgl1, Fjx1, Fli1, Frzb, Gadd45b, Gadl1, Galnt11, Gask1a, Gbp5, Gcc1, Gipc1, Gjb4, Gnb4, Gng2, Golga4, Grpr, Gtf2h3, Hace1, Hdhd5, Hes5, Hint2,
Hmgcr, Hnrnpf, Hs3st2, Hspa1l, Htr2a, Ift56, Igdcc3, Il17a, Il18r1, Ilkap, Ino80, Irf5, Itga2b, Kat2a, Kctd11, Kel, Kiss1, Klk5, Klk9, Krt20, Lamb3, Leng9, Lgals12, Lins1, LOC102723545,
Lrriq1, Macrod2, Mep1a, Mindy4, Mmadhc, Mmp16, Mnx1, Mon1b, Mrpl27, Mrpl44, MS4A6A, Msln, Mst1, Muc15, Myl4, Naa16, Nagk, Nanos2, Ndst1, Ndst2, Ndufc2, Negr1, Nt5c, Nudcd3, Nudt14,
Nvl, Omg, Oprk1, Otud6a, P2rx7, Padi1, Paics, Pak5, Pakap, Paox, Pcdha9, Pcdhb4, Pcsk9, Pdgfa, Pdia3, Pdia5, Pex5, Pgbd1, Pik3r1, Pik3r5, Pir, Pkdrej, Pkn1, Pld4, Plk4,
Plod2, Pnrc1, Polr2k, Pon3, Pou2f2, Ppfia3, Ppm1g, Ppp1r35, Ppp1r3c, Prkag2, Prkci, Prokr1, Prph2, Prph, Prr14, Prss12, Prss16, Ptbp1, Ptpn1, Ptrh1, Rab12, Rab9, Rag1, Ralbp1, Rbm18, Rbm26,
Rdh12, Rhag, Riok3, Riox2, Rnf130, Rock1, Ropn1l, Rsph4a, Rufy4, Samd4b, Samd7, Sart1, Sbno1, Scn11a, Sdk1, Sel1l, Sema4f, Sh3gl3, Siglecg, Six1, Dda1, SLC22A24, Slc25a44, Slc4a10, Slc68a1,
Slitrk5, Smyd3, Snx18, Sox18, Spaca3, Srr, Ssbp3, St14, St6gal2, Stub1, Sumo1, Susd5, Synpo2l, Tbrg1, Tcf3, Tex10, Tfpt, Tgif2lx1, Thoc3, Thra, Tlx2, Tmem120b, Tmem64, Tnnc1, Trappc2l,
Trappc6b, Trib2, Trim14, Trp53inp1, Tyrobp, Urgcp, Usp10, Utp25, Vkorc1l1, Vps52, Vps8, Wdr4, Wdr74, Wnt11, Wwc1, Xirp2, Xkr7, Xrcc6, Ywhab, Yy1, Zbtb2, Zfp647, Zfp697, Zmat5, Zmynd15

Down-regulated or lower (300):
C1ORF228 Abat Mog Mapk15 Mmp15 Nacc2 Ttc4 Lgi4 Pde6c Snx22 Tmprss12 Tymp Gpc5 C16ORF62 Upk3b Adipor2 Jund Ptch1 Vcl Endod1 Gltp Crygn Serpind1 Lyrm1 Ca2
Tube1 Entrep1 Ndufc1 Adgrf4 Dnajb7 Pno1 Cfd Selenop Mki67 Cat Phf20 Gatm Wdr31 Osbpl9 Suv39h2 Il17rb P2rx6 Ermp1 Spint1 Hacd4 Llgl1 Slc4a9 Steap2 Ece2 Wbp2nl
Daam2 Glis3 Slc25a34 Ddx55 F11 Or4n5 Glul Osbpl7 Trim56 Vwce Creb3l1 Lrrc3c Higd1a Atp5pf Tspan2 Apeh Trim28 Gast Klk6 Hmga1 Sntb1 Cachd1 Acadl Spink8 Chd7
Myl9 Cmtm5 Orc3 Ttk Csrp1 Sh3bgrl2 Wnt2b Shd Tmem106c Arhgef10 Glp1r Mag Grb10 Grid2ip Pafah1b3 Rpgr Cubn Itih3 Tead1 Hoxc9 Rft1 Tespa1 Mier1 Ahcyl2 Gjc3
Klhl1 Ghrh Cyp26b1 Dlec1 Gab1 Tmprss11f Klf2 Plekhh1 Mmp7 Lrat Zfp423 Usp40 Mtm1 Pkd2l1 Rinl Actr5 Txnrd1 Slc18a2 Odf1 Pla2g7 Msto1 C2ORF61 Rec8 Stx18 Cryab
Stard9 Prr5l Mcm8 Elf2 G6pdx Cryba4 Tektl1 Magel2 Isca2 Coq7 Plekhg2 Fnta Pank2 Cp Prkra Kctd8 Ltbp3 Fgfr2 Mthfd1 Arhgef40 Maged2 Scn7a Lgals2 Kcnj16 Tacr3
Adap2 Slc4a2 Phldb2 Ankrd55 Gfap UTP14C Hemk1 Prrx2 Tex11 Slc11a2 Hopx Rpl3l Zfp30 Tspan8 Itga2 Unc5b Rcan3 Spopl Tpra1 Igsf10 Lgals3bp Pmp22 Bcam Thsd4 Dnpep
Slc17a6 Nol7 Btbd1 Tbc1d16 Eif1b Tmem45b Marco Odad1 Mmel1 TAS2R60 Gsn Hcrtr1 Mxra8 Atad5 Ccdc61 C16ORF54 Prdx1 Ldlr Rassf4 Sparc Dpysl3 Trpm3 Clic6 Rasgrp3 Arhgap12
B3galt5 Nr1h3 Rc3h1 Atp13a4 Tpcn2 Taok2 C1ql2 Slc29a4 Amy2b Dlk1 Sp1 Ell3 Prr18 Pde1c Pld5 Crebl2 ZNF502 Slc25a39 Pard6g Aspa Slc38a4 Ccdc120 Ptgds Lmx1b Ces4a
Bcan Nrf1 Il1r1 Erich6b Wnt6 Gjb6 Mbp TAS2R16 Mex3c Agtrap Smc1a Mkrn2 B3gnt5 Hc Lvrn Iqsec1 Dscam Vsig10 Gpha2 Akap12 Pigt Suox Mc3r Amigo2 C18ORF8
Cenpi Tspan6 Klhl8 Hormad1 Upf2 Krt81 C16ORF13 Mgp Mtrr Sgcg Pdlim2 Or52b4 Pabir2 Ttyh2 Igf2 Mettl21a S100a16 Pigh Or51s1 Abcc8 Itga3 Get1 Fbxl13 Pbxip1 Rarres2
Zfp521 Pde6b Caprin2 Chrm5 Ccnd3 Unc13c Otop3 Serpinf1 Pacs2 SERPINB1 Rgs16 Glra1 Fgfr1 Mogat1 Stat4 P2rx5 Lrig1 Atp11c Mobp Elof1 ZNF726 Crebzf Agtr2 Kcnh8 ZNF566
